Organism: Caenorhabditis elegans
Source: WormBase anatomy annotations

Genes expressed here (2):
- bed-3 (Zinc finger BED domain-containing protein 3): WBPaper00053777
- sem-4 (Spalt-like protein sem-4): WBPaper00051369

Further genes annotated to more specific terms (1):
- lin-12 (lin-12/Notch intracellular domain)

Structure: SM lineage cell
A cell that is a sex myoblast or is a lineal descendant of a sex myoblast.
Identifier: WBbt:0008601
Parent terms: is a M lineage cell
Child terms with annotated genes: SM lineage cell hermaphrodite (1)
